Phenotype: head (part 4 of 5)
Species: Danio rerio
Database: ZFIN single-gene phenotypes, by affected structure or process
Description: Organism subdivision which is the part of the body which consists of the cranial and pharyngeal regions.
Identifier: ZFA:0001114
Parent terms: is a organism subdivision
Child terms with annotated genes: eye (2083); naris (2); oral region (453); barbel (6); cranium (955); cranial vasculature (214); pharyngeal arch (886); maxillary barbel (1); snout (3); cranial motor neuron (14); facial lymphatic network (8); cephalic mesoderm (1)
Aspect: zebrafish anatomy
Further genes annotated only to more specific terms: 1754

Genes whose perturbation gives this phenotype, continued:
- ptpn6 (protein tyrosine phosphatase non-receptor type 6): (decreased size) WT + MO1-ptpn6 ZDB-PUB-130131-13; (neutrophil decreased amount) ptpn6<hu12408/+> (TL) ZDB-PUB-230117-7; (neutrophil decreased amount) ptpn6<hu12408/hu12408> (TL) ZDB-PUB-230117-7; 2 more
- ptpn9a: (necrotic) WT + MO1-ptpn9a ZDB-PUB-140513-152; (decreased size) WT + MO1-ptpn9a ZDB-PUB-140513-152
- ptprb (protein tyrosine phosphatase receptor type b): (hemorrhagic) AB + MO2-ptprb ZDB-PUB-121221-13
- ptprt: (decreased size) f1Tg + MO2-ptprt ZDB-PUB-221228-3
- pum3: (decreased size) WT + MO1-pum3 ZDB-PUB-090330-9
- pwp2h: (malformed) pwp2h<s927/s927> ZDB-PUB-130308-3; (malformed) pwp2h<s450/s450>; pwp2h<s927/s927> ZDB-PUB-130308-3; (malformed) pwp2h<s450/s450>; s854Tg ZDB-PUB-130308-3
- pycr1b: (decreased size) WT + MO2-pycr1b ZDB-PUB-150414-9
- qars1: (decreased size) qars1<hi2216Tg/hi2216Tg> ZDB-PUB-040708-1
- qdprb.1: (decreased size) AB + MO1-qdprb.1 + MO4-tp53 ZDB-PUB-190418-19; (decreased size) AB + MO1-qdprb.1 ZDB-PUB-190418-19; (decreased size) AB + MO2-qdprb.1 ZDB-PUB-190418-19
- qtman: (decreased size) AB + MO1-gtdc1 ZDB-PUB-170404-16
- qui: (degenerate) qui<m206/m206> (AB) ZDB-PUB-970210-18
- rab11a: (decreased size) WT + MO1-rab11a + MO2-rab11a ZDB-PUB-090429-4
- rab11fip4a: (decreased size) WT + MO1-rab11fip4a ZDB-PUB-060210-4
- rab18a: (decreased size) WT + MO2-rab18a ZDB-PUB-110512-8; (decreased size) WT + MO1-rab18a ZDB-PUB-110512-8
- rab18b: (decreased size) WT + MO2-rab18b ZDB-PUB-110512-8
- rab5b: (decreased size) WT + MO1-rab5b + MO4-tp53 ZDB-PUB-141206-3
- rab5c: (decreased size) WT + MO2-rab5c + MO3-rab5c ZDB-PUB-090429-4; (hypoplastic) WT + MO1-rab5c + MO4-tp53 ZDB-PUB-141206-3; (decreased size) WT + MO1-rab5c ZDB-PUB-141206-3
- rac2: (neutrophil decreased amount) rac2<uwm32/uwm32>; uwm7Tg ZDB-PUB-161113-3
- racgap1: (increased distribution) racgap1<ta52a/ta52a> ZDB-PUB-160625-7; (apoptotic) racgap1<ta52a/ta52a> ZDB-PUB-160625-7; (hypoplastic) twu34Tg + CRISRP1-racgap1 ZDB-PUB-200506-13; 2 more
- rad21a: (decreased size) WT + MO2-rad21a ZDB-PUB-141108-5; (apoptotic process increased occurrence) WT + MO2-rad21a ZDB-PUB-141108-5; (decreased size) rad21a<hi2529Tg/hi2529Tg> ZDB-PUB-040708-1; 1 more
- radil: (edematous) WT + CRISPR1-radil + CRISPR2-radil ZDB-PUB-221210-9; (deformed) WT + CRISPR1-radil + CRISPR2-radil ZDB-PUB-221210-9
- rae1: (malformed) rae1<sa2291/sa2291> (TL) ZDB-PUB-120207-1; (decreased size) rae1<hi1951Tg/hi1951Tg> ZDB-PUB-040708-1
- raf1a: (decreased size) WT + MO1-raf1a ZDB-PUB-070711-24
- ralgapa1: (decreased size) WT + MO1-ralgapa1 ZDB-PUB-090914-36
- ran: (deformed) AB + MO1-ran ZDB-PUB-160213-19; (deformed) AB + MO2-ran ZDB-PUB-160213-19
- ranbp2: (hydrocephalic) TU + MO1-ranbp2 ZDB-PUB-190606-3
- rassf8b: (apoptotic) sd2Tg; y1Tg + MO1-rassf8b + MO2-rassf8b ZDB-PUB-050818-2
- rb1: (increased amount) rb1<is54/is54> ZDB-PUB-180622-18; (malformed) WIK + TALEN2-rb1 ZDB-PUB-150909-7
- rbbp4: (decreased size) rbbp4<is60/is60> ZDB-PUB-220311-14
- rbm19: (decreased width) rbm19<hi2329aTg/hi2329aTg> ZDB-PUB-040708-1
- rbm22: (flat) rbm22<hi2667Tg/hi2667Tg> ZDB-PUB-040708-1
- rbm24a: (decreased size) rbm24a<sdu28/sdu28> ZDB-PUB-200403-71; (decreased size) WT + MO1-rbm24a ZDB-PUB-140830-3
- rbm24b: (decreased size) WT + MO1-rbm24b ZDB-PUB-140830-3
- rbm42: (decreased width) rbm42<hi2735aTg/hi2735aTg> ZDB-PUB-040708-1; (pointed) rbm42<hi2735aTg/hi2735aTg> ZDB-PUB-040708-1
- rbm47 (RNA binding motif protein 47): (decreased size) WT + MO2-rbm47 ZDB-PUB-130927-7; (absent) WT + MO1-rbm47 ZDB-PUB-130927-7; (decreased size) WT + MO1-rbm47 ZDB-PUB-130927-7; 1 more
- rbm8a: (necrotic) rbm8a<oz36/oz36> ZDB-PUB-200606-31
- rbms3: (malformed) AB + MO1-rbms3 ZDB-PUB-121102-28
- rcl1: (decreased size) rcl1<hi2452Tg/hi2452Tg> ZDB-PUB-040708-1
- rcor1: (mislocalised) rcor1<sbu54/sbu54> ZDB-PUB-190714-6
- reck: (hemorrhagic) y1Tg + MO1-reck ZDB-PUB-120203-2
- reep1: (reactive oxygen species increased amount) WT + MO1-reep1 ZDB-PUB-230226-61
- rel: (morphology) AB + MO3-rel + MO4-tp53 ZDB-PUB-161007-22; (morphology) AB + MO3-rel ZDB-PUB-161007-22; (decreased size) AB + MO3-rel + MO4-tp53 ZDB-PUB-161007-22
- rem2: (decreased size) WT + MO1-rem2 ZDB-PUB-100826-14
- rerea: (decreased size) rerea<tb210/tb210> ZDB-PUB-970210-29
- rfc2: (decreased size) rfc2<ck179a/ck179a> ZDB-PUB-241008-4
- rfc4: (decreased width) rfc4<hi2877aTg/hi2877aTg> ZDB-PUB-040708-1; (pointed) rfc4<hi2877aTg/hi2877aTg> ZDB-PUB-040708-1
- rfc5: (pointed) rfc5<hi1887Tg/hi1887Tg> ZDB-PUB-040708-1; (decreased width) rfc5<hi1887Tg/hi1887Tg> ZDB-PUB-040708-1; (decreased size) rfc5<ck171a/ck171a> ZDB-PUB-241008-4
- rgp1: (decreased length) rgp1<vmc6/vmc6> (AB) ZDB-PUB-230228-32; (decreased length) rgp1<vmc5/vmc5> (AB) ZDB-PUB-230228-32; (decreased length) rgp1<vmc4/vmc4> (AB) ZDB-PUB-230228-32; 2 more
- rgs4: (decreased size) rgs4<kbc2/kbc2> ZDB-PUB-210629-12
- rheb: (decreased size) WT + CRISPR1-rheb ZDB-PUB-180502-22
- rhoab: (decreased size) WT + MO1-rhoab ZDB-PUB-050718-9; (opaque) WT + MO4-rhoab ZDB-PUB-070920-21; (position) WT + MO1-rhoab ZDB-PUB-050718-9; 4 more
- rhs: (epidermal cell morphology) rhs<t30505/t30505>; zf106Tg ZDB-PUB-180913-26; (epidermal cell morphology) rhs<t30505/t30505> ZDB-PUB-180913-26
- ric1 (RIC1 homolog, RAB6A GEF complex partner 1): (flattened) ric1<m641/m641> (AB) ZDB-PUB-200115-5; (decreased length) ric1<m641/m641> (AB) ZDB-PUB-200115-5; (decreased length) ric1<m715/m715> (AB) ZDB-PUB-200115-5; 6 more
- ric8b: (circular) ric8b<hi2039aTg/hi2039aTg> ZDB-PUB-040708-1
- rix: (decreased length) rix<m526/m526> (AB) ZDB-PUB-970210-31
- rlim: (increased size) WT + MO1-rlim + MO2-rlim ZDB-PUB-120510-3; (decreased size) WT + MO3-rlim ZDB-PUB-180509-3; (decreased size) WT + CRISPR1-rlim ZDB-PUB-180509-3
- rmrp: (apoptotic process increased occurrence) rmrp<zf3563/zf3563> ZDB-PUB-190627-12; (cell population proliferation decreased occurrence) rmrp<zf3563/zf3563> ZDB-PUB-190627-12
- rnf113a: (decreased size) rnf113a<hi3013Tg/hi3013Tg> ZDB-PUB-040708-1; (necrotic) rnf113a<hi3013Tg/hi3013Tg> ZDB-PUB-040708-1
- rnf170: (decreased size) WT + MO3-rnf170 ZDB-PUB-191023-7; (decreased size) WT + MO4-rnf170 ZDB-PUB-191023-7; (decreased size) WT + MO2-rnf170 ZDB-PUB-191023-7
- rnf2: (lacks all parts of type Meckel's cartilage) rnf2<ibl30/ibl30> ZDB-PUB-130927-13; (lacks all parts of type neurocranial trabecula) rnf2<ibl30/ibl30> ZDB-PUB-130927-13; (lacks all parts of type palatoquadrate cartilage) rnf2<ibl30/ibl30> ZDB-PUB-130927-13; 25 more
- rnf213a: (lipid droplet decreased amount) WT + MO2-rnf213a ZDB-PUB-200211-10
- rnf216: (decreased size) WT + MO1-rnf216 ZDB-PUB-130610-12
- rngtt (RNA guanylyltransferase and 5'-phosphatase): (decreased width) rngtt<hi3112bTg/hi3112bTg> ZDB-PUB-040708-1
- roh: (flat) roh<m193/m193> (AB) ZDB-PUB-970210-31
- ror2: (malformed) WT + MO3-ror2 ZDB-PUB-140904-5; (decreased size) WT + MO3-ror2 ZDB-PUB-140904-5
- rpa1: (flat) rpa1<hi2618Tg/hi2618Tg> ZDB-PUB-040708-1; (flat) rpa1<hi2877bTg/hi2877bTg> ZDB-PUB-040708-1
- rpgrb: (decreased size) AB + MO2-rpgrb ZDB-PUB-091215-31
- rpgrip1l: (decreased size) WT + MO1-rpgrip1l ZDB-PUB-100105-2
- rpl10: (apoptotic process increased process quality) WT + MO2-rpl10 ZDB-PUB-141016-1; (cytosolic ribosome increased amount) WT + MO2-rpl10 ZDB-PUB-141016-1; (decreased size) WT + MO1-rpl10 ZDB-PUB-141016-1
- rpl11: (increased amount) rpl11<hi3820bTg/hi3820bTg> ZDB-PUB-171212-7; (aplastic) zf623Tg + MO1-rpl11 ZDB-PUB-150626-6; (decreased size) rpl11<hi3820bTg/hi3820bTg> ZDB-PUB-040708-1; 9 more
- rpl12: (decreased size) rpl12<hi3076Tg/hi3076Tg> ZDB-PUB-040708-1
- rpl13: (decreased size) rpl13<hi1016Tg/hi1016Tg> ZDB-PUB-040708-1
- rpl14: (decreased size) rpl14<hi823Tg/hi823Tg> ZDB-PUB-040708-1
- rpl18: (edematous) rpl18<zf3219/zf3219> (TU) ZDB-PUB-200222-2; (decreased size) rpl18<zf3219/zf3219> (TU) ZDB-PUB-200222-2; (aplastic) rpl18<zf3219/zf3219> (TU) ZDB-PUB-200222-2
- rpl19: (decreased size) rpl19<hi1987Tg/hi1987Tg> ZDB-PUB-040708-1
- rpl23a: (decreased size) rpl23a<hi2582Tg/hi2582Tg>; jh1Tg; jh2Tg ZDB-PUB-130702-2
- rpl24: (decreased size) rpl24<hi1284Tg/hi1284Tg> ZDB-PUB-040708-1
- rpl28: (decreased size) rpl28<hi3893Tg/hi3893Tg> ZDB-PUB-040708-1; (protruding) AB + MO1-rpl28 ZDB-PUB-061229-22
- rpl3: (decreased size) rpl3<hi2437Tg/hi2437Tg> ZDB-PUB-040708-1
- rpl35: (decreased size) rpl35<hi258Tg/hi258Tg> ZDB-PUB-040708-1
- rpl36: (decreased size) rpl36<hi1807Tg/hi1807Tg> ZDB-PUB-040708-1; (flat) rpl36<hi1807Tg/hi1807Tg> ZDB-PUB-040708-1
- rpl36a: (decreased size) rpl36a<hi10Tg/hi10Tg> ZDB-PUB-040708-1
- rpl38: (decreased size) AB + MO1-rpl38 ZDB-PUB-061229-22
- rpl5a: (decreased size) AB + MO1-rpl5a ZDB-PUB-160311-5
- rpl6: (decreased size) rpl6<hi3655bTg/hi3655bTg>; jh1Tg; jh2Tg ZDB-PUB-130702-2; (decreased size) rpl6<hi3655bTg/hi3655bTg> ZDB-PUB-040708-1; (circular) rpl6<hi3655bTg/hi3655bTg> ZDB-PUB-040708-1
- rpl7: (decreased size) rpl7<hi1061Tg/hi1061Tg> ZDB-PUB-040708-1
- rpl7l1 (ribosomal protein L7-like 1): (decreased size) rpl7l1<hi1793Tg/hi1793Tg> ZDB-PUB-040708-1
- rpl9: (decreased size) rpl9<hi1422Tg/hi1422Tg> ZDB-PUB-040708-1
- rplp1: (decreased size) rplp1<hi1444Tg/hi1444Tg> ZDB-PUB-040708-1
- rpn2: (decreased size) rpn2<hi3583Tg/hi3583Tg> ZDB-PUB-040708-1; (edematous) rpn2<hi3583Tg/hi3583Tg> ZDB-PUB-040708-1
- rprd1b: (decreased width) rprd1b<hi3400Tg/hi3400Tg> ZDB-PUB-040708-1
- rps11 (ribosomal protein S11): (decreased size) rps11<hi2799Tg/hi2799Tg> ZDB-PUB-040708-1
- rps12: (decreased size) rps12<hi1227Tg/hi1227Tg> ZDB-PUB-040708-1
- rps14: (decreased size) rps14<zf626/zf626> (AB) ZDB-PUB-160525-11; (decreased size) rps14<zf624/zf624> (AB) ZDB-PUB-160525-11; (erythroid lineage cell decreased amount) rps14<zf3737/zf3737> ZDB-PUB-210826-4; 1 more
- rps15: (decreased size) rps15<hi2430Tg/hi2430Tg> ZDB-PUB-040708-1
- rps15a (ribosomal protein S15a): (decreased size) rps15a<hi2649Tg/hi2649Tg> ZDB-PUB-040708-1; (flat) AB + MO1-rps15a ZDB-PUB-061229-22
- rps18: (decreased size) rps18<hi1026Tg/hi1026Tg> ZDB-PUB-040708-1
- rps19: (decreased size) WT + MO1-rps19 ZDB-PUB-110119-17; (decreased size) WT + MO2-rps19 ZDB-PUB-080610-9; (apoptotic process increased process quality) WT + MO2-rps19 ZDB-PUB-140513-15; 2 more
- rps20: (decreased size) rps20<la029651Tg/la029651Tg> ZDB-PUB-180607-7
- rps24: (decreased size) WT + MO2-rps24 ZDB-PUB-250310-2
- rps29: (cell death increased occurrence) rps29<hi2903Tg/hi2903Tg> ZDB-PUB-201023-2; (decreased size) rps29<hi2903Tg/hi2903Tg> ZDB-PUB-040708-1
- rps3a: (decreased size) rps3a<hi1290Tg/hi1290Tg> ZDB-PUB-040708-1; (apoptotic process increased occurrence) WT + MO1-rps3a ZDB-PUB-170104-1; (decreased size) rps3a<hi1290Tg/hi1290Tg> ZDB-PUB-140531-7
- rps4x: (flat) AB + MO1-rps4x ZDB-PUB-061229-22
- rps5: (decreased size) rps5<hi577bTg/hi577bTg> ZDB-PUB-040708-1
- rps7: (decreased size) rps7<hi1034bTg/hi1034bTg> ZDB-PUB-040708-1; (decreased size) WT + MO1-rps7 ZDB-PUB-110520-25; (decreased size) rps7<hi1034bTg/hi1034bTg> ZDB-PUB-140531-7
- rps8a (ribosomal protein S8a): (decreased size) rps8a<hi1974Tg/hi1974Tg> ZDB-PUB-040708-1
- rps9: (decreased amount) rps9<la490/la490> (AB) ZDB-PUB-191022-3; (decreased amount) rps9<la491/la491> (AB) ZDB-PUB-191022-3; (increased amount) rps9<la490/la490> (AB) ZDB-PUB-191022-3; 1 more
- rpsa: (decreased size) rpsa<hi1479Tg/hi1479Tg> ZDB-PUB-040708-1; (flat) rpsa<hi1479Tg/hi1479Tg> ZDB-PUB-040708-1
- rrm1: (pointed) rrm1<hi318Tg/hi318Tg> ZDB-PUB-040708-1; (decreased width) rrm1<hi318Tg/hi318Tg> ZDB-PUB-040708-1; (shape) rrm1<hi318Tg/hi318Tg> ZDB-PUB-020521-9
- rrm2b: (morphology) AB + MO1-rrm2b ZDB-PUB-201002-63; (morphology) AB + MO2-rrm2b ZDB-PUB-201002-63
- rrp1: (decreased size) rrp1<hi2689Tg/hi2689Tg> ZDB-PUB-040708-1
- rrp7a: (decreased amount) rrp7a<sa11429/sa11429> (AB/TL) ZDB-PUB-201120-149; (apoptotic process increased process quality) rrp7a<sa11429/sa11429> (AB/TL) ZDB-PUB-201120-149; (decreased size) AB/TL + MO1-rrp7a ZDB-PUB-201120-149; 2 more
- rspo3: (decreased size) WT + MO2-rspo3 ZDB-PUB-140612-1; (decreased size) WT + MO1-rspo3 ZDB-PUB-140612-1
- rtn4a: (altered number of neuromast) s356tTg + MO9-rtn4a ZDB-PUB-140513-98; (decreased size) WT + MO11-rtn4a + MO14-rtn4a + MO9-rtn4a ZDB-PUB-140513-98
- rtn4b: (decreased size) WT + MO2-rtn4b ZDB-PUB-140513-98; (altered number of neuromast) s356tTg + MO2-rtn4b ZDB-PUB-140513-98
- rttn: (decreased size) NHGRI-1 + MO1-rttn ZDB-PUB-230329-37; (decreased size) NHGRI-1 + CRISPR2-rttn ZDB-PUB-230329-37; (decreased size) NHGRI-1 + CRISPR1-rttn ZDB-PUB-230329-37
- ruvbl1: (decreased size) ruvbl1<hi1055bTg/hi1055bTg> ZDB-PUB-040708-1
- ruvbl2: (decreased size) ruvbl2<hi2394Tg/hi2394Tg> ZDB-PUB-040708-1
- sad: (degenerate) sad<m486/m486> (AB) ZDB-PUB-970210-18; (degenerate) sad<m367/m367> (AB) ZDB-PUB-970210-18
- samhd1a (SAM domain and HD domain 1a): (decreased size) samhd1<umc103/umc103> (AB) ZDB-PUB-230324-37
- sar1b (secretion associated, Ras related GTPase 1B): (anterior-posterior axis decreased length) AB + MO1-sar1b ZDB-PUB-150107-8
- sars1: (decreased size) sars1<hi3817Tg/hi3817Tg> ZDB-PUB-040708-1
- sart1: (decreased size) sart1<zf633/zf633>; sj2Tg ZDB-PUB-141127-2
- sart3 (spliceosome associated factor 3, U4/U6 recycling protein): (decreased circumference) sart3<cz3/cz3> (AB) ZDB-PUB-070413-2
- satb2: (decreased amount) satb2<svn1/svn1> ZDB-PUB-211022-41
- scarb2a: (shape) scarb2a<hi1463Tg/hi1463Tg> ZDB-PUB-040708-1; (decreased size) scarb2a<hi1463Tg/hi1463Tg> ZDB-PUB-040708-1; (cuboid) scarb2a<hi1463Tg/hi1463Tg> ZDB-PUB-040708-1
- scgn: (decreased size) scgn<zf3193/zf3193> ZDB-PUB-230102-7; (decreased size) WT + MO1-scgn ZDB-PUB-151109-1; (decreased size) scgn<zf3193/+> ZDB-PUB-230102-7
- scinla: (morphology) WT + MO1-scinla ZDB-PUB-030319-11; (decreased size) WT + MO1-scinla ZDB-PUB-030319-11
- scn12aa: (decreased size) WT + MO1-scn12aa ZDB-PUB-100330-29; (decreased size) WT + MO2-scn12aa ZDB-PUB-100330-29
- scn1lab: (glutamic acid increased amount) scn1lab<s552/s552> (TL) ZDB-PUB-170422-8
- scn4aa: (decreased size) WT + MO1-scn4aa ZDB-PUB-140728-23
- scn4ab: (decreased size) WT + MO1-scn4ab ZDB-PUB-140728-23
- scn5lab: (decreased size) WT + MO1-scn5lab ZDB-PUB-100330-29; (decreased size) WT + MO2-scn5lab ZDB-PUB-100330-29
- scrib: (hemorrhagic) s843Tg + MO2-scrib ZDB-PUB-130211-7; (hemorrhagic) s843Tg + MO1-scrib ZDB-PUB-130211-7
- sdad1: (decreased size) sdad1<hi297Tg/hi297Tg> ZDB-PUB-040708-1
- sec13: (decreased size) WT + MO2-sec13 ZDB-PUB-080826-30; (decreased size) WT + MO1-sec13 ZDB-PUB-080826-30; (decreased size) WT + MO2-sec13 ZDB-PUB-130408-14
- sec23a: (decreased length) sec23a<m299/m299> (AB) ZDB-PUB-970210-31
- sec24d: (decreased length) sec24d<m494/m494> (AB) ZDB-PUB-970210-31
- sec61a1a: (decreased size) sec61a1a<hi1058Tg/hi1058Tg> ZDB-PUB-040708-1; (decreased volume) sec61a1a<c163/c163> (AB) ZDB-PUB-111011-18; (decreased volume) AB + MO1-sec61a1a ZDB-PUB-111011-18; 1 more
- selenoh: (absent) selenoh<hi2737Tg/hi2737Tg> ZDB-PUB-160903-3; (decreased size) selenoh<hi2737Tg/hi2737Tg> ZDB-PUB-040708-1
- sem1: (morphology) sem1<kh46/kh46> ZDB-PUB-210815-5
- sema3e: (flattened) WT + MO3-sema3e ZDB-PUB-190830-17
- sema6ba: (decreased size) WT + CRISPR1-sema6ba ZDB-PUB-200403-65; (decreased size) WT + CRISPR2-sema6ba + CRISPR3-sema6ba ZDB-PUB-200403-65
- sema6bb: (decreased size) WT + CRISPR7-sema6bb ZDB-PUB-200403-65
- setb (SET nuclear proto-oncogene b): (cell population proliferation decreased occurrence) WT + MO2-setb ZDB-PUB-161025-42; (apoptotic process increased occurrence) WT + MO2-setb ZDB-PUB-161025-42; (has fewer parts of type eye) WT + CRISPR1-setb ZDB-PUB-210708-2; 9 more
- setd5: (decreased size) WT + MO2-setd5 ZDB-PUB-151109-1
- sf1: (decreased size) sf1<hi3282Tg/hi3282Tg> ZDB-PUB-040708-1
- sf3b1: (decreased size) sf3b1<hi3394aTg/hi3394aTg> ZDB-PUB-040708-1
- sf3b4: (decreased size) sf3b4<hi1159Tg/hi1159Tg> ZDB-PUB-040708-1; (decreased size) sf3b4<hi1159Tg/hi1159Tg> ZDB-PUB-230602-36
- sf3b5: (decreased size) sf3b5<hi2271Tg/hi2271Tg> ZDB-PUB-040708-1
- sfpq: (flat) sfpq<hi1779Tg/hi1779Tg> ZDB-PUB-040708-1; (pointed) sfpq<hi1779Tg/hi1779Tg> ZDB-PUB-040708-1
- sfxn1: (decreased amount) sfxn1<hzu201/hzu201> (AB) ZDB-PUB-210202-26
- sh3pxd2b: (increased angle to axis) sh3pxd2b<zf3422/zf3422> (AB) ZDB-PUB-201126-3; (decreased length) sh3pxd2b<zf3422/zf3422> (AB) ZDB-PUB-201126-3
- shank2b: (decreased size) shank2b<zf3937/zf3937> (TU) ZDB-PUB-230212-31
- shank3a: (decreased size) WT + MO1-shank3a ZDB-PUB-100420-23
- shank3b: (decreased size) WT + MO2-shank3b ZDB-PUB-100420-23
- sharpin: (decreased size) WT + MO1-sharpin ZDB-PUB-101027-15
- shox: (increased amount) f1Tg + MO2-shox + MO3-shox ZDB-PUB-210616-11
- si:ch211-114c12.2: (decreased size) si:ch211-114c12.2<hi37Tg/hi37Tg> ZDB-PUB-040708-1; (circular) si:ch211-114c12.2<hi37Tg/hi37Tg> ZDB-PUB-040708-1; (decreased size) si:ch211-114c12.2<hi37Tg/hi37Tg> ZDB-PUB-991102-1
- si:dkey-243i1.1: (decreased length) si:dkey-243i1.1<sa22657/sa22657> ZDB-PUB-171117-4; (decreased size) si:dkey-243i1.1<sa22657/sa22657> ZDB-PUB-171117-4
- sim1a (SIM bHLH transcription factor 1a): (decreased size) TU + MO1-sim1a ZDB-PUB-141230-12; (decreased size) WT + MO1-sim1a ZDB-PUB-060517-26; (apoptotic) TU + MO1-sim1a ZDB-PUB-141230-12; 1 more
- sim2: (decreased length) AB + MO2-sim2 ZDB-PUB-220220-7; (decreased width) AB + MO2-sim2 ZDB-PUB-220220-7
- six2a: (decreased size) WT + MO2-six2a ZDB-PUB-080306-31; (aplastic) WT + MO2-six2a ZDB-PUB-080306-31; (aplastic) WT + MO1-six2a ZDB-PUB-080306-31; 1 more
- six6a: (decreased amount) AB + MO2-six6a ZDB-PUB-190804-2
- six6b: (decreased size) WT + MO2-six6b ZDB-PUB-170112-6; (decreased size) WT + MO2-six6b ZDB-PUB-131119-56; (decreased size) WT + MO2-six6b + MO4-tp53 ZDB-PUB-131119-56
- skp1: (decreased size) skp1<hi3970Tg/hi3970Tg> ZDB-PUB-040708-1; (necrotic) skp1<hi3970Tg/hi3970Tg> ZDB-PUB-040708-1
- slbp: (increased amount) slbp<ty77e/ty77e> ZDB-PUB-190130-16
- slc10a7: (decreased size) WT + MO1-slc10a7 ZDB-PUB-180609-12
- slc16a2: (hypoplastic) WT + MO3-slc16a2 ZDB-PUB-140513-223; (hypoplastic) WT + MO4-slc16a2 ZDB-PUB-140513-223
- slc25a1a: (dorsal-ventral axis decreased length) WT + MO1-slc25a1a ZDB-PUB-121105-10; (flattened) WT + MO1-slc25a1a ZDB-PUB-121105-10
- slc25a24l: (necrotic) slc25a24l<hi4063bTg/hi4063bTg> ZDB-PUB-040708-1; (decreased size) slc25a24l<hi4063bTg/hi4063bTg> ZDB-PUB-040708-1; (circular) slc25a24l<hi4063bTg/hi4063bTg> ZDB-PUB-040708-1
- slc25a5: (decreased size) slc25a5<hi526aTg/hi526aTg> ZDB-PUB-040708-1
- slc2a1a: (decreased size) zf565Tg + MO3-slc2a1a ZDB-PUB-141112-7; (opaque) WT + MO1-slc2a1a ZDB-PUB-060323-23; (opaque) WT + MO1-slc2a1a ZDB-PUB-100408-8; 1 more
- slc2a1b (solute carrier family 2 member 1b): (decreased size) zf565Tg + MO2-slc2a1b ZDB-PUB-141112-7; (decreased size) zf565Tg + MO3-slc2a1b ZDB-PUB-141112-7
- slc2a3a: (opaque) WT + MO3-slc2a3a ZDB-PUB-200513-11; (morphology) WT + MO3-slc2a3a ZDB-PUB-200513-11; (decreased size) WT + MO3-slc2a3a ZDB-PUB-200513-11
- slc35d1a: (decreased size) slc35d1a<hi3378Tg/hi3378Tg> ZDB-PUB-040708-1; (circular) slc35d1a<hi3378Tg/hi3378Tg> ZDB-PUB-040708-1
- slc37a2: (6-phospho-D-gluconate increased amount) slc37a2<t30301/t30301> ZDB-PUB-190319-1
- slc39a10 (solute carrier family 39 member 10): (morphology) WT + MO1-slc39a10 + MO4-tp53 ZDB-PUB-160610-8; (deformed) WT + MO1-slc39a10 + MO4-tp53 ZDB-PUB-160610-8; (deformed) WT + MO2-slc39a10 ZDB-PUB-160610-8
- slc7a3a: (decreased amount) slc7a3a<ihb202Tg/+> ZDB-PUB-140819-5; (absent) slc7a3a<ihb202Tg/ihb202Tg> ZDB-PUB-140819-5
- slc7a7 (solute carrier family 7 member 7): (has fewer parts of type macrophage) slc7a7<t30713/t30713> ZDB-PUB-150512-6; (leukocyte apoptotic) slc7a7<t30713/t30713>; hdb2Tg ZDB-PUB-150512-6; (has fewer parts of type leukocyte) slc7a7<t30713/t30713> ZDB-PUB-150512-6
- slc8a1a: (decreased size) slc8a1a<m139/m139> (AB) ZDB-PUB-051207-8; (decreased size) WT + MO1-slc8a1a ZDB-PUB-051207-8
- slc9a3.2: (NCC ionocyte increased amount) AB + MO2-slc9a3.2 ZDB-PUB-130830-12
- slh: (decreased size) slh<cz333/cz333> (WIK) ZDB-PUB-050913-4
- smad2: (mesoderm absent) smad2<vu99/vu99> (AB/TL) ZDB-PUB-150415-7; (anterior-most region truncated) WT + MO1-smad2 ZDB-PUB-071129-9
- smad3b: (anterior-most region truncated) WT + MO1-smad3b ZDB-PUB-071129-9
- smad7: (decreased size) AB + MO1-smad7 ZDB-PUB-111129-35
- smad9: (decreased size) zf531Tg + MO1-smad9 ZDB-PUB-180531-12
- smarca4a: (decreased width) smarca4a<a8/a8> ZDB-PUB-230427-57
- smarca5: (decreased size) smarca5<hi550Tg/hi550Tg> ZDB-PUB-040708-1
- smarcal1: (decreased size) AB + MO1-smarcal1 ZDB-PUB-100105-21; (decreased length) AB + MO1-smarcal1 ZDB-PUB-100105-21
- smarcd1: (decreased size) WT + MO3-smarcd1 ZDB-PUB-151109-1
- smc1a (structural maintenance of chromosomes 1A): (decreased size) AB + MO2-smc1a ZDB-PUB-150725-3; (decreased size) AB + MO1-smc1a ZDB-PUB-150725-3; (decreased size) AB + MO3-smc1a ZDB-PUB-150725-3
- smc1al: (decreased size) smc1al<hi1113aTg> ZDB-PUB-141108-5
- smc2: (necrotic) smc2<zf3797/zf3797> (AB) ZDB-PUB-210929-8; (decreased size) smc2<zf3797/zf3797> (AB) ZDB-PUB-210929-8
- smc3 (structural maintenance of chromosomes 3): (apoptotic process increased occurrence) WT + MO1-smc3 ZDB-PUB-141108-5; (decreased size) WT + MO1-smc3 ZDB-PUB-141108-5
- smc4 (structural maintenance of chromosomes 4): (decreased size) smc4<hi1143Tg/hi1143Tg> ZDB-PUB-040708-1
- smc5: (apoptotic process increased process quality) smc5<rj51/rj51> ZDB-PUB-230112-1; (decreased length) smc5<rj51/rj51> ZDB-PUB-230112-1; (increased width) smc5<rj51/rj51> ZDB-PUB-230112-1
- smn1: (decreased amount) smn1<ns13/ns13> ZDB-PUB-210728-17
- smo: (decreased size) smo<hi1640Tg> ZDB-PUB-010814-7; (decreased size) WT + MO4-smo ZDB-PUB-070614-15; (decreased size) smo<hi229Tg> ZDB-PUB-010814-7
- smoc2: (hypoplastic) WT + MO3-smoc2 ZDB-PUB-130416-20; (decreased size) WT + MO1-smoc2 ZDB-PUB-120105-12; (decreased size) WT + MO2-smoc2 ZDB-PUB-120105-12; 1 more
- smyd1b: (malformed) smyd1b<tm123a/tm123a> ZDB-PUB-151107-1
- snap29: (decreased pigmentation) snap29<sa13359/sa13359> ZDB-PUB-190206-10; (apoptotic process increased occurrence) snap29<sa13359/sa13359> ZDB-PUB-190206-10; (decreased pigmentation) AB + MO1-snap29 ZDB-PUB-190206-10; 2 more
- snd: (degenerate) snd<m254/m254> (AB) ZDB-PUB-970210-18
- snf8: (decreased size) NHGRI-1 + MO1-snf8 + MO4-tp53 ZDB-PUB-240301-10
- snrkb: (blood vasculature decreased amount) WT + MO1-snrkb ZDB-PUB-080902-5
- snrpc: (necrotic) snrpc<hi1371Tg/hi1371Tg> ZDB-PUB-040708-1; (decreased size) snrpc<hi1371Tg/hi1371Tg> ZDB-PUB-040708-1
- snrpe (small nuclear ribonucleoprotein polypeptide E): (decreased amount) TL + MO1-snrpe ZDB-PUB-191102-24; (decreased size) TL + MO1-snrpe ZDB-PUB-191102-24
- snrpf: (decreased size) snrpf<hi3808Tg/hi3808Tg> ZDB-PUB-040708-1; (flat) snrpf<hi3808Tg/hi3808Tg> ZDB-PUB-040708-1
- snw1: (necrotic) WT + MO1-snw1 ZDB-PUB-110317-8; (flat) snw1<hi296bTg/hi296bTg> ZDB-PUB-040708-1
- sod2: (macrophage decreased amount) AB + MO1-sod2 ZDB-PUB-141112-3
- sonb: (decreased size) WT + MO1-sonb ZDB-PUB-160823-8; (malformed) WT + MO1-sonb ZDB-PUB-160823-8
- sox10: (pigment cell absent) sox10<m241/m241> (AB) ZDB-PUB-050201-8
- sox11a: (decreased size) sox11a<ihb607/ihb607> (AB) ZDB-PUB-201020-32; (decreased size) WT + MO3-sox11a ZDB-PUB-140603-3
- sox19b: (morphology) WT + MO6-sox19b ZDB-PUB-191218-2; (decreased size) WT + MO6-sox19b ZDB-PUB-191218-2; (decreased size) WT + MO7-sox19b ZDB-PUB-191218-2; 2 more
- sox9a: (circular) sox9a<hi1134Tg/hi1134Tg> ZDB-PUB-040708-1
- sox9b: (decreased size) WT + MO4-sox9b ZDB-PUB-061031-12
- sp2: (malformed) WT + MO1-sp2 ZDB-PUB-091215-39
- sparc: (apoptotic) sd2Tg; y1Tg + MO1-sparc ZDB-PUB-050818-2
- spast: (morphology) AB + MO2-spast ZDB-PUB-120514-4; (hydrocephalic) WT + MO3-spast ZDB-PUB-160109-6
- spg11: (decreased size) AB + MO3-spg11 ZDB-PUB-120718-41
- spi1b: (macrophage decreased distribution) gl23Tg + MO1-spi1b ZDB-PUB-170713-9; (neutrophil decreased distribution) nz50Tg + MO1-spi1b ZDB-PUB-170713-9
- spint1a: (decreased size) spint1a<hi2217Tg/hi2217Tg> ZDB-PUB-040708-1
- spout1: (apoptotic process increased occurrence) spout1<nu206/nu206> ZDB-PUB-250218-11; (cell population proliferation increased occurrence) spout1<nu206/nu206> ZDB-PUB-250218-11; (decreased amount) spout1<nu206/+> ZDB-PUB-250218-11; 3 more
- sprtn: (increased distribution) WT + MO1-sprtn ZDB-PUB-170214-288; (increased amount) WT + MO1-sprtn ZDB-PUB-170214-288
- spry4: (apoptotic) sd2Tg; y1Tg + MO1-spry4 + MO2-spry4 ZDB-PUB-050818-2
- srp68: (edematous) srp68<hi4153Tg/hi4153Tg> ZDB-PUB-040708-1; (decreased size) srp68<hi4153Tg/hi4153Tg> ZDB-PUB-040708-1
- srrt: (decreased size) srrt<hi591Tg/hi591Tg> ZDB-PUB-040708-1
- ssrp1a: (decreased size) ssrp1a<s819/s819>; s854Tg ZDB-PUB-130408-7; (decreased size) s854Tg + MO2-ssrp1a ZDB-PUB-130408-7
- ssw: (degenerate) ssw<m762/m762> (AB) ZDB-PUB-970210-18
- stat3: (decreased amount) stat3<stl27/stl27> ZDB-PUB-170222-3
- stil: (neuron apoptotic) stil<cz65/cz65> (AB) ZDB-PUB-070629-19; (decreased size) stil<cz65/cz65> ZDB-PUB-131121-7; (decreased size) stil<hi1262Tg/hi1262Tg> ZDB-PUB-131121-7; 2 more
- stmp1: (shape) WT + MO1-stmp1 ZDB-PUB-121030-2
- stn: (decreased length) stn<m617/m617> (AB) ZDB-PUB-970210-31
- stp_m365: (decreased length) stp_m365<m365/m365> (AB) ZDB-PUB-970210-31
- stra6: (hemorrhagic) AB/TL + MO2-stra6 ZDB-PUB-080309-28
- stra6l: (retinyl ester decreased amount) stra6l<muz99/muz99>; ucd1Tg/+ ZDB-PUB-200506-1; (11-cis-retinal decreased amount) stra6l<muz99/muz99>; fl1Tg/+ ZDB-PUB-200506-1; (all-trans-retinol decreased amount) stra6l<muz99/muz99>; ucd1Tg/+ ZDB-PUB-200506-1; 6 more
- stx4: (increased ratio trunk) AB/TU + MO1-stx4 ZDB-PUB-221115-8; (edematous) stx4<ci1016/ci1016> ZDB-PUB-220524-4; (increased ratio trunk) AB/TU + MO2-stx4 ZDB-PUB-221115-8
- stxbp1a: (anterior region shortened) stxbp1a<s3000/s3000> (WIK) ZDB-PUB-160311-4
- stxbp3 (syntaxin binding protein 3): (decreased size) stxbp3<hi2285Tg/hi2285Tg> ZDB-PUB-040708-1; (circular) stxbp3<hi2285Tg/hi2285Tg> ZDB-PUB-040708-1
- suds3: (decreased size) suds3<hi2639bTg/hi2639bTg> ZDB-PUB-040708-1; (circular) suds3<hi2639bTg/hi2639bTg> ZDB-PUB-040708-1
- sulf1: (hemorrhagic) s844Tg; sd2Tg + MO3-sulf1 ZDB-PUB-130904-17
- supt6h: (decreased size) supt6h<hi1621Tg/hi1621Tg> ZDB-PUB-040708-1
- surf1: (shape) WT + MO1-surf1 ZDB-PUB-070907-25
- surf6: (decreased size) surf6<hi1769Tg/hi1769Tg> ZDB-PUB-040708-1
- susd4 (sushi domain containing 4): (decreased size) TU + MO1-susd4 ZDB-PUB-100330-41
- syf2: (decreased size) WT + MO1-syf2 ZDB-PUB-120327-13
- syn3: (malformed) AB + MO1-syn3 ZDB-PUB-221212-1
- taf1b: (decreased size) taf1b<hi2639aTg/hi2639aTg> ZDB-PUB-040708-1; (pointed) taf1b<hi2639aTg/hi2639aTg> ZDB-PUB-040708-1; (decreased width) taf1b<hi2639aTg/hi2639aTg> ZDB-PUB-040708-1
- taf2: (decreased size) taf2<hi2491Tg/hi2491Tg> ZDB-PUB-040708-1
- taf5: (absent) taf5<stl325/stl325> ZDB-PUB-231002-109; (decreased size) taf5<hg102/hg102> ZDB-PUB-180607-7; (absent) taf5<stl852/stl852> ZDB-PUB-231002-109
- taf7: (decreased size) taf7<hi889Tg/hi889Tg> ZDB-PUB-040708-1
- taf8: (decreased size) taf8<hi3079Tg/hi3079Tg> ZDB-PUB-040708-1
- tars1 (threonyl-tRNA synthetase 1): (decreased size) tars1<cq16/cq16>; s843Tg (AB) ZDB-PUB-160320-9; (increased amount) tars1<y58/y58> ZDB-PUB-160130-9; (decreased size) tars1<y58/y58> ZDB-PUB-160130-9
- tars2: (decreased size) NHGRI-1 + MO1-tars2 ZDB-PUB-230716-47
- tax1bp3: (increased size) WT + MO1-tax1bp3 ZDB-PUB-070409-6
- tbc1d32: (hydrocephalic) WT + MO1-tbc1d32 ZDB-PUB-100223-34
- tbcd (tubulin folding cofactor D): (decreased size) WT + MO1-tbcd ZDB-PUB-161105-25
- tbck (TBC1 domain containing kinase): (decreased size) f1Tg + MO2-tbck ZDB-PUB-221228-3
- tbx16: (anterior-posterior axis decreased length) tbx16<hi2109Tg/hi2109Tg> ZDB-PUB-040708-1; (swollen) tbx16<hi2109Tg/hi2109Tg> ZDB-PUB-040708-1; (dorsal-ventral axis increased height) tbx16<hi2109Tg/hi2109Tg> ZDB-PUB-040708-1
- tbx5a: (increased amount) AB + MO2-tbx5a ZDB-PUB-181212-15
- tbx5b: (shape) tbx5b<ch3/ch3> (AB) ZDB-PUB-181212-15; (decreased size) tbx5b<ch3/ch3> (AB) ZDB-PUB-181212-15; (shape) AB + MO1-tbx5b ZDB-PUB-181212-15; 1 more
